adh short
Homo sapiens, Enrichr library Pfam Domains 2019

Set type: genes whose proteins contain a domain or belong to a family
Resource: https://pfam.xfam.org/

Genes (44):
- HSD17B2 (hydroxysteroid 17-beta dehydrogenase 2)
- QDPR (quinoid dihydropteridine reductase)
- HPGD (15-hydroxyprostaglandin dehydrogenase)
- DHRS12 (dehydrogenase/reductase 12)
- HSD17B4 (hydroxysteroid 17-beta dehydrogenase 4)
- HSD17B13 (hydroxysteroid 17-beta dehydrogenase 13)
- DHRS4L2 (dehydrogenase/reductase 4 like 2)
- HSDL2 (hydroxysteroid dehydrogenase like 2)
- HSD17B7 (hydroxysteroid 17-beta dehydrogenase 7)
- RDH12 (retinol dehydrogenase 12)
- DHRS3 (dehydrogenase/reductase 3)
- RDH11 (retinol dehydrogenase 11)
- KDSR (3-ketodihydrosphingosine reductase)
- RDH16 (retinol dehydrogenase 16)
- DHRS13 (dehydrogenase/reductase 13)
- HSD11B1 (hydroxysteroid 11-beta dehydrogenase 1)
- SDR9C7 (short chain dehydrogenase/reductase family 9C member 7)
- CBR3 (carbonyl reductase 3)
- DHRSX (dehydrogenase/reductase X-linked)
- DHRS7C (dehydrogenase/reductase 7C)
- RDH8 (retinol dehydrogenase 8)
- HSD11B2 (hydroxysteroid 11-beta dehydrogenase 2)
- CBR1 (carbonyl reductase 1)
- HSD17B11 (hydroxysteroid 17-beta dehydrogenase 11)
- DHRS7B (dehydrogenase/reductase 7B)
- RDH10 (retinol dehydrogenase 10)
- HSDL1 (hydroxysteroid dehydrogenase like 1)
- HSD17B10 (hydroxysteroid 17-beta dehydrogenase 10)
- RDH5 (retinol dehydrogenase 5)
- DHRS7 (dehydrogenase/reductase 7)
- HSD17B1 (hydroxysteroid 17-beta dehydrogenase 1)
- RDH13 (retinol dehydrogenase 13)
- HSD11B1L (hydroxysteroid 11-beta dehydrogenase 1 like)
- RDH14 (retinol dehydrogenase 14)
- HSD17B12 (hydroxysteroid 17-beta dehydrogenase 12)
- SDR16C5 (short chain dehydrogenase/reductase family 16C member 5)
- WWOX (WW domain containing oxidoreductase)
- DHRS11 (dehydrogenase/reductase 11)
- DHRS9 (dehydrogenase/reductase 9)
- DHRS1 (dehydrogenase/reductase 1)
- BDH1 (3-hydroxybutyrate dehydrogenase 1)
- SPR (sepiapterin reductase)
- HSD17B3 (hydroxysteroid 17-beta dehydrogenase 3)
- HSD17B6 (hydroxysteroid 17-beta dehydrogenase 6)
